# Subaortic stenosis short stature syndrome

Organism: Homo sapiens
Source: Enrichr library Rare Diseases AutoRIF Gene Lists
Set type: genes associated with a disease
Resource: https://amp.pharm.mssm.edu/geneshot/

Genes (12):
- BRAF (B-Raf proto-oncogene, serine/threonine kinase)
- CR2 (complement C3d receptor 2)
- ELK1 (ETS transcription factor ELK1)
- HRAS (HRas proto-oncogene, GTPase)
- IRS1 (insulin receptor substrate 1)
- KRAS (KRas proto-oncogene, GTPase)
- MTOR (mechanistic target of rapamycin kinase)
- NRAS (NRAS proto-oncogene, GTPase)
- PTPN11 (protein tyrosine phosphatase non-receptor type 11)
- RAF1 (Raf-1 proto-oncogene, serine/threonine kinase)
- RIT1 (Ras like without CAAX 1)
- SOS1 (SOS Ras/Rac guanine nucleotide exchange factor 1)
